Disease: Coffin-Siris syndrome 10
Species: Xenopus laevis
Database: Alliance of Genome Resources disease annotations
Description: A Coffin-Siris syndrome characterized by mild to severe intellectual disability, global developmental delay, mild but distinct facial dysmorphism, fifth finger clinodactyly, and small stature that has material basis in heterozygous mutation in the SOX4 gene on chromosome 6p22.3.
Identifier: DOID:0112371
Synonyms: CSS10; IDDSDF; INTELLECTUAL DEVELOPMENTAL DISORDER WITH SPEECH DELAY AND DYSMORPHIC FACIES; SOX4-RELATED CONDITION
Parent terms: is a Coffin-Siris syndrome
Evidence codes: IEA electronic annotation

Associated genes (2):
- sox4.L (SRY-box 4 L homeolog): implicated via orthology, IEA based on SOX4 (Hsa)
- sox4.S (SRY-box 4 S homeolog): implicated via orthology, IEA based on SOX4 (Hsa)
